# abnormal developmental vascular remodeling

Organism: Mus musculus
Source: Mouse Genome Informatics, Mammalian Phenotype annotations of single-gene genotypes

any anomaly in the process by which existing vessels are reorganized during development

Genes whose perturbation gives this phenotype (12):
- Tjp1 (tight junction protein 1): Tjp1<tm1Sats>/Tjp1<tm1Sats> PMID:18353970
- Arap3 (ArfGAP with RhoGAP domain, ankyrin repeat and PH domain 3): Arap3<tm1.2Sve>/Arap3<tm1.2Sve> PMID:20978237
- Slc13a4 (solute carrier family 13 (sodium/sulfate symporters), member 4): Slc13a4<tm1a(EUCOMM)Wtsi>/Slc13a4<tm1a(EUCOMM)Wtsi> PMID:26292834
- Erg (ETS transcription factor): Erg<tm2Poet>/Erg<tm2Poet> PMID:22932696
- Tmem100 (transmembrane protein 100): Tmem100<tm1.1Ysai>/Tmem100<tm1.1Ysai> PMID:22783020
- Piezo1 (piezo-type mechanosensitive ion channel component 1): Piezo1<Gt(RST343)Byg>/Piezo1<Gt(RST343)Byg> PMID:24958852
- Cep20 (centrosomal protein 20): Cep20<tm1.1(KOMP)Vlcg>/Cep20<tm1.1(KOMP)Vlcg> PMID:33686659
- Acvrl1 (activin A receptor, type II-like 1): Acvrl1<tm1Dgen>/Acvrl1<tm1Dgen> PMID:22783020
- Cxcr4 (C-X-C motif chemokine receptor 4): Cxcr4<tm1Tng>/Cxcr4<tm1Tng> PMID:23395391
- Cxcl12 (C-X-C motif chemokine ligand 12): Cxcl12<tm1Tng>/Cxcl12<tm1Tng> PMID:23395391
- Ccm2 (cerebral cavernous malformation 2): Ccm2<tm1Sbn>/Ccm2<tm1Sbn> PMID:21596842
- Efnb2 (ephrin B2): Efnb2<tm1And>/Efnb2<tm1And> PMID:11880349

Further genes annotated to more specific terms (35):
Hpgd, Ptprb, Ptgs2, Rbpms, Ripply3, Arid3b, Myh11, Slco2a1, Gpc3, Mib1, Ptger4, Arhgef15, Matr3, Map3k7, Lef1, Aip, Tfap2b, Angpt2, Pcsk5, Smarca4, Flna, Arnt, Del(16Dgcr2-Hira)1Rak, Dll4, Nrarp,
Foxc1, Vegfa, Ate1, Rbpj, Cacna1c, Hif1a, Numb, Ednra, Tbx4, Ahr

Identifier: MP:0009577
Parent terms: is a abnormal angiogenesis
Child terms with annotated genes: abnormal vascular regression (35)
